Pathway: Isothipendyl H1-Antihistamine Action
Species: Homo sapiens
Database: PathWhiz, Enrichment Map gene sets
Identifier: PW060659

Genes (8):
- GNB1 (G protein subunit beta 1)
- PRKCB (protein kinase C beta)
- PLCB1 (phospholipase C beta 1)
- GNAQ (G protein subunit alpha q)
- HRH1 (histamine receptor H1)
- NFKB1 (nuclear factor kappa B subunit 1)
- ITPR1 (inositol 1,4,5-trisphosphate receptor type 1)
- GNG2 (G protein subunit gamma 2)
